# GO0010815 bradykinin catabolic process

Organism: Mus musculus
Source: miEAA, miRWalk GO mature

microRNAs (2):
mmu-miR-30e-5p, mmu-miR-24-3p
